GO term: memory
Species: Danio rerio
Database: Gene Ontology annotations
Description: The activities involved in the mental information processing system that receives (registers), modifies, stores, and retrieves informational stimuli. The main stages involved in the formation and retrieval of memory are encoding (processing of received information by acquisition), storage (building a permanent record of received information as a result of consolidation) and retrieval (calling back the stored information and use it in a suitable way to execute a given task).
Identifier: GO:0007613
Parent terms: is a learning or memory
Child terms with annotated genes: short-term memory (1); long-term memory (4)
Aspect: biological process
Evidence codes: IGI genetic interaction; IMP mutant phenotype

Genes annotated directly (1):
- nf1b (neurofibromin 1b): acts upstream of or within, IGI with nf1a PMID:25176649; IGI with ZFIN:ZDB-GENO-130528-1 PMID:25176649; IMP PMID:25176649

Further genes annotated to more specific terms (4):
- cpeb3 (cytoplasmic polyadenylation element binding protein 3)
- kat2a (lysine acetyltransferase 2A)
- npas4a (neuronal PAS domain protein 4a)
- rgs14a (regulator of G protein signaling 14a)
